# heparanase complex

Organism: Rattus norvegicus
Source: Gene Ontology annotations
Aspect: cellular component
Evidence codes: ISO sequence orthology

A protein complex which is capable of heparanase activity.

Genes annotated directly (1):
- Hpse (heparanase): part of, ISO

Identifier: GO:1904974
Synonyms: HEPS complex
Parent terms: is a catalytic complex
